# secretion by cell

Organism: Homo sapiens
Source: miEAA, miRPathDB GO Biological process mature

microRNAs (23):
- hsa-miR-1-3p
- hsa-miR-125a-5p
- hsa-miR-126-3p
- hsa-miR-133a-3p
- hsa-miR-133b
- hsa-miR-146a-5p
- hsa-miR-146b-5p
- hsa-miR-155-5p
- hsa-miR-16-5p
- hsa-miR-199a-5p
- hsa-miR-19a-3p
- hsa-miR-205-5p
- hsa-miR-22-3p
- hsa-miR-29a-3p
- hsa-miR-29b-3p
- hsa-miR-30a-5p
- hsa-miR-34a-5p
- hsa-miR-378a-3p
- hsa-miR-4418
- hsa-miR-451a
- hsa-miR-509-3-5p
- hsa-miR-509-5p
- hsa-miR-625-3p
